Set: Rumination disorder
Species: Homo sapiens
Database: Enrichr library Rare Diseases AutoRIF ARCHS4 Predictions
Set type: genes associated with a disease
Resource: https://amp.pharm.mssm.edu/geneshot/

Genes (200):
ABCD1, ACAA1, ACSL1, AGT, ALB, ALDH4A1, AMBP, ANO6, ANPEP, ANXA11, AP5B1, APOA5, APOC3, APOH, ARAP1, ARHGAP27, ARHGEF10L, ARHGEF11, ARHGEF2, ASGR2, ATRN, ATXN7L3, BCL3, C1RL, C2,
C4A, C8A, C8B, CD302, CD68, CEBPB, CERS2, CFB, CHMP4B, CHST15, CIDEB, CLCN7, CTDSP1, CTSS, CTSZ, CYP27A1, CYP4F2, DNM2, EFHD2, EHBP1L1, ELF4, ELL, EPHX1, F11, F2,
F5, FAM120A, FBRS, FCGRT, FGA, FGB, FGG, FGL1, FLII, FLVCR2, FMO5, FOSL2, FTCD, FURIN, G6PC1, GAA, GAK, GK, GLUD1, GLYCTK, GNAI2, GNS, GRINA, GRN, H6PD,
HCK, HEXB, HGD, HPR, HPX, HS1BP3, IFNGR2, IGF2R, IL13RA1, IL17RA, IL6R, ILRUN, ISY1-RAB43, ITIH1, ITIH3, KHNYN, KIAA2013, LAMP1, LASP1, LILRB2, LILRB3, LRP10, MAN2B1, MAP3K11, MAP3K3,
MAPKAPK2, MAT1A, MBL2, MGAT1, MGAT4B, MINK1, MOGS, MPEG1, MST1, MVP, MYO9B, NADK, NAGLU, NCF2, NCOA4, NINJ1, NOMO2, NOP9, NR1H4, NR1I2, NUCB1, OGFR, P4HB, PACSIN2, PAH,
PBX2, PCK2, PCYT2, PICALM, PILRA, PLEKHM2, PLEKHO2, PNPLA6, POR, PPP1R12C, PPP1R9B, PPP6R2, PRKCD, PROC, PSAP, RAB35, RAB5C, RAPGEF1, RPS6KA1, RRBP1, RXRA, SBNO2, SDF4, SEC16B, SECTM1,
SELENOP, SERPINA1, SERPIND1, SERPINF2, SIGLEC9, SIRPA, SLC15A3, SLC38A10, SLC66A2, SLC6A6, SPI1, SQOR, STAT3, STAT6, STK40, STXBP2, SUN2, SUPT6H, TAOK2, TBC1D2B, TCIRG1, TEP1, TFE3, TGFB1, TGOLN2,
TLN1, TLR2, TMBIM1, TMEM127, TMEM63B, TNFRSF1A, TNFRSF1B, TNIP1, TOM1, TPCN1, TPP1, TRAPPC10, TRAPPC14, TRIM25, TYMP, UGT2B7, UNC93B1, UPF1, VASP, WDR81, WDTC1, ZDHHC5, ZNF592, ZNF710, ZSWIM8
